microRNA set: AADN04002442.1
Species: Gallus gallus
Database: miEAA, miRBase Chromosomes mature

microRNAs (2):
gga-miR-12288-3p gga-miR-12288-5p
